Organism: Homo sapiens
Source: Harmonizome dataset GAD Gene-Disease Associations
Set type: disease
Association: gene-disease associations curated from genetic association studies
Measurement: genetic association by data aggregation from genome-wide association and other genetic association studies

Genes (349):
CYSLTR2 SERPINA1 PRKCA PRKG1 SMAD3 TRPV1 CHIT1 IL6 COL26A1 GSTO2 PDE9A PRNP TAF7 ADORA1 PTGER3 GPX4 CSMD1 IL15 CRHR2 C3AR1 OR4K13 EYA2 GLIS3 GSTA1 GNB1
CCDC140 PLXNA4 CAT HMOX1 SERPINE1 MMP12 CYSLTR1 CD14 STAT6 VSIR CHI3L1 TBX21 SVEP1 NPAS3 ESR1 CYP1A1 MMP9 DKK1 PRKCE IFNG SLC22A5 CNTLN ZNF423 DPP10 PAX3
DOCK2 ZMYND8 IL10 SPINK5 FOXP3 GSTT1 TGFB1 CXCR3 IFNGR1 GATA3 MAPK10 SLC24A3 TLR10 IL9R NRDE2 TGFB2 GABBR2 NQO1 LEP DEUP1 ADCY2 GHRL GRIN2B HERC5 IL9
LY86 TMEM132D ALOX5AP PTPRD HP IL17A HERC2 SMAP2 GSDMA IGHG3 ARG1 RAD50 ADCY9 CDK2 TNIP1 CHN2 FCER1G UBE3C PTGS1 SOCS1 CACUL1 ADA THBS4 DENND1B SLC6A12
CXCR2 TGFBR3 FSIP1 HSP90AA1 PIP5K1B PTGS2 NFKBIL1 AICDA PYHIN1 FSTL4 FCER2 EDN1 ABCC1 PTGDR2 TUSC3 IL33R CCL26 DEFB1 AKAP6 ELAVL2 RORA S1PR1 CCR5 SCNN1A NOS3
LTC4S HNMT HLA-DPA1 CLCA1 SCGB1A1 TSBP1 TLR4 CREB1 IGHG1 PHF11 HLA-DQA2 TIMP1 C3 ANK1 CCL24 TGFBR2 GNAS IL6R SIGLEC8 IL13 NAT1 HLA-DQB1 CFTR GAB1 TNC
CYP2C9 LTA ELAC2 BEST1 GSTP1 HLA-DQA1 PTGDR CXCR4 GNGT1 NOS1 CSF2 IL1B TNF DUSP1 PBX2 TF CCR3 TGFBR1 TRA PTGER1 ICAM1 HLA-DPB1 HAVCR2 LTB TMCO4
CCN4 IL12RB2 FCER1A IL1RN CTNNA3 ARG2 CYFIP2 TAC4 PDE4D MUC7 FUT3 INSYN2B SERPINA3 ORMDL3 B4GALT1 C5AR1 FUT2 GRM1 G2E3 ZNF585B CSF1R NPS EGR1 FKBP4 KANK1
PLA2G4A CYP2E1 TMEM161B TLR9 CHIA TSLP TRG ELF5 PPARG TACR2 IL16 CCL7 CDH23 MAVS LBH IL18 RNASE3 TBXA2R CPNE4 IL2RA LAMA1 SLC25A21 NAV2 ADAM33 C5
SFRP2 NR1D1 IL4 GSTA4 MPO CRB1 BDKRB2 IL2 IL1A AOAH MTHFR CCL1 CHRM2 HS3ST4 HSP90AB1 HSPA8 WIF1 SOD2 TNKS IL2RB SLC30A8 NOS2 EPHX1 IL12A SLC6A7
PKP1 ALDH2 PTGER2 NR3C1 STIP1 MTUS2 CCL5 POLI PCDH15 IL13RA1 CFAP95 DAP3 NOD1 NRG3 CCL11 FKBP5 HAVCR1 CCL2 GSDMB AAA1 CTNND2 CNOT6L ADGRB3 TAC1 IL5RA
STAT4 CREB5 FLG MBL2 GSTM3 CGN SYNPR ADRA1B GCLM CYP1A2 MS4A2 ALOX5 NAT2 PARVB IL33 STAT3 HLA-DRB1 ADRB2 AGL CACNG6 FCGR3A IL4R TLR6 TLR2 LRRC4C
TRPV4 HLX GSTO1 INPP4A HLA-B GSTM1 FCGR1BP TMEM62 CRHR1 SFRP5 CMA1 MS4A1 IL18R1 LEPR TAC3 ACP1 ADH5 PTGES3 IFNGR2 ST2 TRB ACE JUND IL36R ABO
NEDD4L MICAL2 ARFGEF1 NOTCH4 SCG3 ATP11AUN PINX1 CTLA4 IL12B NPPA CHRM3 FYN VEGFA DNAJB1 LTA4H TAP1 IRF1 NPSR1 CXCL8 CRLF2 MRC1 PTGER4 SCGB3A2 HLA-G

Gene set: asthma
A chronic respiratory disease manifested as difficulty breathing due to the narrowing of bronchial passageways.. Tendency of the smooth muscle of the tracheobronchial tree to contract more intensely in response to a given stimulus than it does in the response seen in normal individuals. This condition is present in virtually all symptomatic patients with asthma. The most prominent manifestation of this smooth muscle contraction is a decrease in airway caliber that can be readily measured in the pulmonary function laboratory.|A form of bronchial disorder with three distinct components: airway hyper-responsiveness (RESPIRATORY HYPERSENSITIVITY), airway INFLAMMATION, and intermittent AIRWAY OBSTRUCTION. It is characterized by spasmodic contraction of airway smooth muscle, WHEEZING, and dyspnea (DYSPNEA, PAROXYSMAL).|A bronchial disease that is characterized by chronic inflammation and narrowing of the airways, which is caused by a combination of environmental and genetic factors resulting in recurring periods of wheezing (a whistling sound while breathing), chest tightness, shortness of breath, mucus production and coughing. The symptoms appear due to a variety of triggers such as allergens, irritants, respiratory infections, weather changes, excercise, stress, reflux disease, medications, foods and emotional anxiety. (Experimental Factor Ontology, EFO_0000270)
